500 genes down-regulated by SARS-CoV-2 in human liver organoids from GSE151803
Homo sapiens, Enrichr library COVID-19 Related Gene Sets 2021

Study: GSE151803
Set type: gene sets from coronavirus studies: infection signatures, host interactors and screen hits
Resource: https://maayanlab.cloud/covid19/

Genes (418):
ABAT, ABCA2, ABCC6, ABCG2, ABHD12, ABHD15, ACAA1, ACADS, ACBD4, ACOX2, ACRBP, ACSF3, ACSS2, ACTN4, ACY3, ADCK5, ADHFE1, ADI1, AHDC1, AKAP6, AKR1E2, AKR7A3, AKR7L, ALDH1A1, ALDOC,
ALKBH7, AMDHD2, AMIGO1, ANKRD29, ANO8, APBA3, APC2, AQP11, AQP7, ARHGAP35, ARHGAP39, ARMC5, ARRB2, ASB13, ATP6V0E2, BCAR3, BCL2, BMF, BOP1, BTD, CARD14, CASKIN2, CAT, CBR1, CCDC107,
CCDC7, CCNB3, CD36, CEBPA, CEMP1, CHERP, CHST9, CLASRP, CLCN7, CLDN16, CLPP, CLUH, CMBL, CNGA1, COL18A1, COMTD1, COQ6, COX5B, CPLX1, CPT2, CRAT, CRTC1, CRYL1, CTNS, CYC1,
CYP1A1, CYP2J2, CYP3A5, CYP4F3, DAGLA, DCAF11, DCXR, DDC, DECR2, DERA, DGAT1, DGAT2, DGCR6L, DGKD, DHRS11, DHTKD1, DLEC1, DMWD, DND1, DOK7, DOLK, DPP7, E4F1, ECH1, ECHS1,
ECI1, EMC6, ENDOG, ENDOV, EPHX2, ESPN, ESRRA, EVA1B, EVI5L, FADS6, FAHD1, FAM161B, FAM20C, FAM3A, FAXDC2, FBP1, FBRS, FBXL15, FBXO27, FBXO44, FBXW5, FCHSD1, FDXR, FGFR2, FLYWCH1,
FMNL1, FMO5, FOXJ3, FOXP4, FRAT1, FRRS1, FZR1, GALT, GAMT, GAS2L1, GCDH, GJB1, GLI4, GLS2, GLYCTK, GNB1L, GNPTG, GPR153, GPRC5D, GRHPR, GSTO1, GUCA2B, HAGH, HAGHL, HCFC1,
HDAC6, HECTD4, HERC2, HEXIM2, HGD, HMGCS2, HS1BP3, HYAL1, IL17RC, INSIG1, IRF2BP1, IRS2, ITGA7, IZUMO4, JOSD2, KCNIP3, KCNMB3, KHK, KLC4, KLHDC9, KLHL17, KLHL25, KMT2B, KMT2D, KRT13,
LAT2, LCAT, LIME1, LMTK3, LPIN3, LRP3, LRRC45, LTBP4, LYNX1, LYRM7, MAMDC4, MAP4K2, MAPK8IP3, MAST3, MBD3, MCMDC2, MED26, MEF2C, MEGF9, MEP1A, MEX3D, MFN2, MGAT4B, MIB2, MLXIPL,
MLYCD, MMRN2, MON1A, MPST, MRPL34, MRPL38, MRPL41, MXD4, MXRA8, MYO16, MYPOP, NADK, NADK2, NAGPA, NAPSA, NCOR2, NDUFS7, NDUFS8, NECAB3, NEIL1, NELFA, NIPSNAP1, NKAPL, NR0B2, NR1H3,
NR2F6, NRAP, NSMF, NUDT16, NUDT16L1, NUDT22, NUDT8, OAT, OGFOD2, OPLAH, OSBPL5, OSBPL7, OTC, OXER1, OXNAD1, PAH, PALM3, PANK1, PAOX, PBLD, PCCB, PCED1A, PCSK4, PCYT2, PDF,
PDGFA, PDK2, PDLIM2, PDZK1, PEBP1, PEPD, PEX11G, PEX14, PGAM2, PHYH, PIEZO1, PIEZO2, PIN1, PINK1, PKN1, PLA2G6, PLEKHH3, PLXNA2, POLN, POLR2E, POLR2M, POLRMT, POR, PPARA, PPP1R16A,
PRADC1, PRAP1, PRDM11, PRKAB2, PRKCD, PRR12, PTPRCAP, PXMP2, QTRT1, RAB11FIP3, RAB17, RAB26, RAB40C, RAC3, RANGRF, RDH12, RDH14, RDH5, REEP6, RFNG, RHOU, RITA1, RNF123, RNF125, RNF208,
RPP25L, RPS6KB2, RTKN, RUNDC3B, RXRA, SCAF1, SCAND1, SCAP, SCARF1, SDC1, SDCBP2, SDHD, SEC14L2, SELENBP1, SEMA6C, SETD1A, SFXN5, SGK2, SGSM2, SH2B1, SH2B2, SH3GL1, SIGMAR1, SIRT5, SKI,
SLC17A9, SLC22A17, SLC25A1, SLC25A10, SLC25A25, SLC25A34, SLC25A42, SLC26A1, SLC27A2, SLC27A4, SLC2A4RG, SLC2A8, SLC35D1, SLC39A11, SLC3A1, SLC43A1, SLC45A1, SLC46A1, SLC5A9, SLC9A1, SMPD1, SNCG, SNTA1, SORBS3, SORL1,
SPNS1, SPSB2, SPTBN2, SRPK3, STBD1, SULT1A1, SULT1E1, TACO1, TBC1D17, TBC1D2, TCEANC, TIAM2, TIGD5, TMCC3, TMED4, TMEM169, TMEM175, TMEM220, TMEM37, TMEM38A, TMEM82, TMEM8B, TMT1A, TMUB1, TNS3,
TOR2A, TPRG1L, TRPV1, TSSK4, TTN, UBAC1, UBALD1, UBR4, UCKL1, UGT2A3, UGT2B10, ULK1, UPF1, UQCR10, UQCR11, UQCRC1, VCL, VPS26B, VPS51, VSIG10L, WBP1, WEE1, WFS1, YIF1A, ZBED3,
ZBTB7B, ZDHHC8, ZGPAT, ZHX3, ZNF142, ZNF219, ZNF234, ZNF276, ZNF358, ZNF383, ZNF44, ZNF512B, ZNF592, ZNF628, ZNF768, ZNF775, ZNHIT2, ZZEF1
